Disease: complex cortical dysplasia with other brain malformations 1
Species: Mus musculus
Database: Alliance of Genome Resources disease annotations
Description: A complex cortical dysplasia with other brain malformations that has material basis in autosomal dominant inheritance of heterozygous mutation in the tubulin beta 3 class III (TUBB3) gene on chromosome 16q24.3.
Identifier: DOID:0090137
Synonyms: CDCBM1; cortical dysgenesis with pontocerebellar hypoplasia due to TUBB3 mutation
Parent terms: is a autosomal dominant disease; is a complex cortical dysplasia with other brain malformations
Evidence codes: IEA electronic annotation

Associated genes (8):
- Tubb1 (tubulin, beta 1 class VI): implicated via orthology, IEA based on TUB2 (Sce)
- Tubb2a (tubulin, beta 2A class IIA): implicated via orthology, IEA based on TUB2 (Sce)
- Tubb2b (tubulin, beta 2B class IIB): implicated via orthology, IEA based on TUB2 (Sce)
- Tubb3 (tubulin, beta 3 class III): implicated via orthology, IEA based on TUB2 (Sce), TUBB3 (Hsa)
- Tubb4a (tubulin, beta 4A class IVA): implicated via orthology, IEA based on TUB2 (Sce)
- Tubb4b (tubulin, beta 4B class IVB): implicated via orthology, IEA based on TUB2 (Sce)
- Tubb5 (tubulin, beta 5 class I): implicated via orthology, IEA based on TUB2 (Sce)
- Tubb6 (tubulin, beta 6 class V): implicated via orthology, IEA based on TUB2 (Sce)
